GO term: choline O-acetyltransferase activity
Species: Drosophila melanogaster
Database: Gene Ontology annotations
Description: Catalysis of the reaction: acetyl-CoA + choline = acetylcholine + CoA.
Identifier: GO:0004102
Parent terms: is a O-acetyltransferase activity
Aspect: molecular function
Evidence codes: IBA biological aspect of ancestor; IDA direct assay; IEA electronic annotation; IMP mutant phenotype

Genes annotated directly (1):
- ChAT (Choline acetyltransferase): enables, IDA PMID:1851526; IMP PMID:3920360; IEA; IBA
